glycoprotein metabolic process (GO:0009100)
Drosophila melanogaster, FlyEnrichr library GO Biological Process GeneRIF

Set type: genes linked to the term through PubMed papers that mention both

Genes (15):
- Tace (tace)
- Wnt6 (Wnt oncogene analog 6)
- Sac1 (Sac1 phosphatase)
- kug (kugelei)
- Gfrl (Glial cell line-derived neurotrophic family receptor-like)
- fra (frazzled)
- PGRP-LB (Peptidoglycan recognition protein LB)
- Nlg3 (Neuroligin 3)
- sdk (sidekick)
- shg (shotgun)
- spen (split ends)
- Ret (Ret oncogene)
- Yif1 (Yip1-interacting factor 1)
- rst (roughest)
- mav (maverick)
